Organism: Homo sapiens
Source: Probes & Drugs

Targets (4):
- ABCC2 (ATP binding cassette subfamily C member 2): cellular pActivity 4.24
- ABCC3 (ATP binding cassette subfamily C member 3): cellular pActivity 5.18
- AGTR1 (angiotensin II receptor type 1): biochemical pActivity 8.82
- AGTR2 (angiotensin II receptor type 2): biochemical pActivity 9.0

Compound: eprosartan
